Organism: Gallus gallus
Source: Gene Ontology annotations
Aspect: molecular function
Evidence codes: IBA biological aspect of ancestor; IEA electronic annotation

Genes annotated directly (4):
- AGO2 (argonaute 2, RISC catalytic component): enables, IEA
- DICER1 (dicer 1, ribonuclease III): enables, IEA
- ENDOV (endonuclease V): enables, IBA; IEA
- PLD6 (phospholipase D family member 6): enables, IBA

Further genes annotated to more specific terms (106):
A0A8V0YBF1 A0A8V0Z880 A0A8V0X4S9 A0A8V0YIQ4 A0A8V0YNX5 A0A8V0XBZ3 A0A8V0Y8W2 LOC112530482 A0A3Q2U0F1 A0A8V0YLW0 A0A8V0YFA1 A0A8V0Y9Z3 A0A8V0XIR6 LOC770705 A0A8V0XFW7 A0A8V0XNF0 A0A8V0YQY6 A0A8V0X900 A0A8V0XSC3 POP1 LOC107055329 A0A8V0YLT9 A0A3Q2UIC2 A0A8V0YBU9 A0A8V0YE32
DBR1 A0A8V0YGL4 A0A8V0YER3 A0A8V0YIS7 A0A8V0YKF4 AGO3 A0A8V0Y0T7 A0A8V0Y5Q5 A0A8V0XVL7 A0A8V0YLZ0 A0A8V0YJC3 A0A8V0Y419 A0A8V0YHQ2 A0A8V0YEU7 A0A8V0XUS9 A0A8V0XT67 A0A8V0YIX1 A0A8V0YL38 A0A8V0YEY6 PRORP RPP25 A0A8V0Y6P3 A0A8V0XSX5 A0A8V0YKI3 A0A8V0YG67
A0A8V0YHQ8 LOC121110417 LOC121107320 A0A8V0YBT5 A0A8V0XJ57 LOC121109412 A0A8V0YEQ8 A0A8V0Y990 A0A8V0YDQ5 A0A8V0Y9X3 A0A8V0XDV3 A0A8V0XJ92 A0A8V1AAV0 A0A8V0YK31 A0A8V1AI46 A0A8V1A2Z1 A0A8V0X0A7 A0A8V0YA78 RNASEH1 A0A8V0XZV9 A0A8V0Y8C3 A0A8V1ABY7 A0A8V0YQW0 DROSHA A0A8V0YNI9
RPP38 A0A8V0YBX1 A0A8V0ZUX4 A0A8V0X9I4 A0A8V0YC97 A0A8V0X712 LOC121108214 MRPL44 A0A3Q2UC66 LOC124417894 RNaseP_nuc A0A8V0YET1 A0A3Q3A7P9 NUDT12 A0A8V0YLS2 A0A8V0XUB8 ELAC2 LOC107052718 A0A8V0XW86 POP4 A0A8V0ZV91 A0A8V0XUQ8 A0A8V0YAC2 A0A8V0X8N3 A0A8V0ZIJ1
A0A8V0YK73 FEN1 A0A8V0YN99 A0A8V0YHB8 A0A3Q2UPW6 A0A8V0ZP17

GO term: RNA endonuclease activity producing 5'-phosphomonoesters, hydrolytic mechanism
Catalysis of the hydrolysis of ester linkages within ribonucleic acids by creating internal breaks to yield 5'-phosphomonoesters.
Identifier: GO:0016891
Synonyms: endoribonuclease activity, producing 5'-phosphomonoesters
Parent terms: is a RNA endonuclease activity; is a hydrolase activity, acting on ester bonds
Child terms with annotated genes: RNA-DNA hybrid ribonuclease activity (94); ribonuclease III activity (3); ribonuclease P activity (6); RNA lariat debranching enzyme activity (1); 3'-tRNA processing endoribonuclease activity (1); endoribonuclease activity, cleaving siRNA-paired mRNA (1); endoribonuclease activity, cleaving miRNA-paired mRNA (2); phosphodiesterase decapping endonuclease activity (1)
